# nasal capsule

Organism: Mus musculus
Source: Alliance of Genome Resources curated wild-type expression
Aspect: anatomical structure

Genes expressed here (78):
- Acan (aggrecan): (TS23, RNA in situ) PMID:21267068
- Acsl1 (acyl-CoA synthetase long-chain family member 1): (TS23, RNA in situ) PMID:21267068
- Adam12 (ADAM metallopeptidase domain 12): (TS21, RNA in situ) PMID:9622634; (TS24, RNA in situ) PMID:9622634
- Adra2a (adrenergic receptor, alpha 2a): (TS23, RNA in situ) PMID:21267068
- Arf4 (ARF GTPase 4): (TS23, RNA in situ) PMID:21267068
- Ascc1 (activating signal cointegrator 1 complex subunit 1): (TS23, RNA in situ) PMID:21267068
- Atp6v1b1 (ATPase, H+ transporting, lysosomal V1 subunit B1): (TS23, RNA in situ) PMID:21267068
- Bambi (BMP and activin membrane-bound inhibitor): (TS23, RNA in situ) PMID:21267068
- Bmpr1b (bone morphogenetic protein receptor, type 1B): (TS23, RNA in situ) PMID:7750489
- Cngb1 (cyclic nucleotide gated channel beta 1): (TS23, RNA in situ) PMID:21267068
- Col2a1 (collagen, type II, alpha 1): (TS26, RNA in situ) PMID:8204907
- Crispld1 (cysteine-rich secretory protein LCCL domain containing 1): (TS23, RNA in situ) PMID:29122676
- Cyp2j6 (cytochrome P450, family 2, subfamily j, polypeptide 6): (TS23, RNA in situ) PMID:21267068
- Dlx3 (distal-less homeobox 3): (TS21, RNA in situ) PMID:7893603
- Etv1 (ets variant 1): (TS23, RNA in situ) PMID:9285689
- Etv4 (ets variant 4): (TS23, RNA in situ) PMID:9285689
- Etv5 (ets variant 5): (TS23, RNA in situ) PMID:9285689
- Evc2 (EvC ciliary complex subunit 2): (TS23, immunohistochemistry) PMID:27164562
- Eya1 (EYA transcriptional coactivator and phosphatase 1): (TS22, RNA in situ) PMID:9006082; (TS24, RNA in situ) PMID:9006082
- Eya2 (EYA transcriptional coactivator and phosphatase 2): (TS23, RNA in situ) PMID:21267068
- Fap (fibroblast activation protein): (TS23, RNA in situ) PMID:21267068
- Fbln2 (fibulin 2): (TS26, RNA in situ) PMID:8850569
- Foxc1 (forkhead box C1): (TS22, RNA in situ) PMID:9545561
- Gal (galanin and GMAP prepropeptide): (TS22, immunohistochemistry) PMID:19263439; (TS21, immunohistochemistry) PMID:19263439
- Gap43 (growth associated protein 43): (TS23, RNA in situ) PMID:21267068
- Gli1 (GLI-Kruppel family member GLI1): (TS22, RNA in situ) PMID:8150204
- Gli2 (GLI-Kruppel family member GLI2): (TS22, RNA in situ) PMID:8150204
- Gli3 (GLI-Kruppel family member GLI3): (TS22, RNA in situ) PMID:8150204
- Gsc (goosecoid homeobox): (TS21, RNA in situ) PMID:9226452
- Hmga2 (high mobility group AT-hook 2): (TS24, immunohistochemistry) PMID:34973532; (TS21, immunohistochemistry) PMID:34973532; 3 more
- Hoxb5 (homeobox B5): (TS23, RNA in situ) PMID:21267068
- Irx3 (Iroquois related homeobox 3): (TS21, RNA in situ) PMID:11520674
- Irx5 (Iroquois homeobox 5): (TS21, RNA in situ) PMID:11520674
- Jmjd6 (jumonji domain containing 6): (TS23, RNA in situ) PMID:21267068
- Kazald1 (Kazal-type serine peptidase inhibitor domain 1): (TS25, RNA in situ) PMID:15261838
- Kcnab2 (potassium voltage-gated channel, shaker-related subfamily, beta member 2): (TS23, RNA in situ) PMID:21267068
- Kif4 (kinesin family member 4): (TS23, RNA in situ) PMID:21267068
- Lrrtm1 (leucine rich repeat transmembrane neuronal 1): (TS23, RNA in situ) PMID:21267068
- Lypd1 (Ly6/Plaur domain containing 1): (TS23, RNA in situ) PMID:21267068
- Mab21l1 (mab-21-like 1): (TS23, RNA in situ) PMID:21267068
- Marveld2 (MARVEL (membrane-associating) domain containing 2): (TS23, RNA in situ) PMID:21267068
- Mdk (midkine): (TS22, immunohistochemistry) PMID:7867507
- Mgst1 (microsomal glutathione S-transferase 1): (TS23, RNA in situ) PMID:21267068
- Mmd (monocyte to macrophage differentiation-associated): (TS23, RNA in situ) PMID:21267068
- Mmp8 (matrix metallopeptidase 8): (TS23, RNA in situ) PMID:21267068
- Morc1 (microrchidia 1): (TS23, RNA in situ) PMID:21267068
- Mtmr3 (myotubularin related protein 3): (TS23, RNA in situ) PMID:21267068
- Nrm (nurim (nuclear envelope membrane protein)): (TS23, RNA in situ) PMID:21267068
- Nsg1 (neuron specific gene family member 1): (TS23, RNA in situ) PMID:21267068
- Oma1 (OMA1 zinc metallopeptidase): (TS23, RNA in situ) PMID:21267068
- P4ha1 (procollagen-proline, 2-oxoglutarate 4-dioxygenase (proline 4-hydroxylase), alpha 1 polypeptide): (TS23, RNA in situ) PMID:21267068
- Pax3 (paired box 3): (TS21, RNA in situ) PMID:41253813
- Penk (preproenkephalin): (TS23, RNA in situ) PMID:29122676
- Pitx1 (paired-like homeodomain transcription factor 1): (TS21, RNA in situ) PMID:9226452
- Plod3 (procollagen-lysine, 2-oxoglutarate 5-dioxygenase 3): (TS23, RNA in situ) PMID:21267068
- Ppp1r3c (protein phosphatase 1, regulatory subunit 3C): (TS23, RNA in situ) PMID:21267068
- Prss12 (serine protease 12 neurotrypsin (motopsin)): (TS23, RNA in situ) PMID:21267068
- Rarb (retinoic acid receptor, beta): (TS23, RNA in situ) PMID:21267068
- Rela (Rela proto-oncogene, NFKB subunit): (TS23, RNA in situ) PMID:21267068
- Rrs1 (ribosome biogenesis regulator 1): (TS23, RNA in situ) PMID:21267068
- Runx1 (runt related transcription factor 1): (TS21, RNA in situ) PMID:7647375
- Rxrg (retinoid X receptor gamma): (TS22, RNA in situ) PMID:9682978
- Sema3a (sema domain, immunoglobulin domain (Ig), short basic domain, secreted, (semaphorin) 3A): (TS24, RNA in situ) PMID:9204478; (TS23, RNA in situ) PMID:9204478
- Slc13a1 (solute carrier family 13 (sodium/sulfate symporters), member 1): (TS23, RNA in situ) PMID:21267068
- Slk (STE20-like kinase): (TS22, immunohistochemistry) PMID:12480135
- Sox8 (SRY (sex determining region Y)-box 8): (TS23, RNA in situ) PMID:21267068
- Sox9 (SRY (sex determining region Y)-box 9): (TS22, RNA in situ) PMID:41253813; (TS21, RNA in situ) PMID:41253813
- Sp7 (Sp7 transcription factor 7): (TS21, RNA in situ) PMID:41253813
- Ssr4 (signal sequence receptor, delta): (TS23, RNA in situ) PMID:21267068
- Stbd1 (starch binding domain 1): (TS23, RNA in situ) PMID:21267068
- Synpo (synaptopodin): (TS21, RNA in situ) PMID:16139508
- Tfdp2 (transcription factor Dp 2): (TS23, RNA in situ) PMID:21267068
- Tgfbi (transforming growth factor, beta induced): (TS21, RNA in situ) PMID:10913330
- Timp3 (tissue inhibitor of metalloproteinase 3): (TS23, RNA in situ) PMID:21267068
- Tmed3 (transmembrane p24 trafficking protein 3): (TS23, RNA in situ) PMID:21267068
- Tubb3 (tubulin, beta 3 class III): (TS22, immunohistochemistry) PMID:12480135
- Ugt2b34 (UDP glucuronosyltransferase 2 family, polypeptide B34): (TS23, RNA in situ) PMID:21267068
- Wnt5a (WNT family member 5A): (TS21, RNA in situ) PMID:41253813

Identifier: EMAPA:17852
Parent terms: part of nose
